GO0030261 chromosome condensation
Mus musculus, miEAA, miRWalk GO mature

microRNAs (4):
mmu-miR-9-5p, mmu-miR-425-5p, mmu-miR-124-3p, mmu-miR-196a-5p
